Calgranulin B (S100A9)
Therapeutic Target Database, clinical trial target

Gene: S100A9
Synonyms: S100 calcium-binding protein A9; Protein S100-A9; P14; Myeloid-related protein 14; Migration inhibitory factor-related protein 14; MRP14; MRP-14; Leukocyte L1 complex heavy chain; Calprotectin L1H subunit; Calgranulin-B; CAGB
Class: S100 calcium-binding protein
Function: It can induce neutrophil chemotaxis, adhesion, can increase the bactericidal activity of neutrophils by promoting phagocytosis via activation of SYK, PI3K/AKT, and ERK1/2 and can induce degranulation of neutrophils by a MAPK-dependent mechanism. Predominantly found as calprotectin (S100A8/A9) which has a wide plethora of intra- and extracellular functions. The intracellular functions include: facilitating leukocyte arachidonic acid trafficking and metabolism, modulation of the tubulin-dependent cytoskeleton during migration of phagocytes and activation of the neutrophilic NADPH-oxidase. Activates NADPH-oxidase by facilitating the enzyme complex assembly at the cell membrane, transferring arachidonic acid, an essential cofactor, to the enzyme complex and S100A8 contributes to the enzyme assembly by directly binding to NCF2/P67PHOX. The extracellular functions involve proinflammatory, antimicrobial, oxidant-scavenging and apoptosis-inducing activities. Its proinflammatory activity includes recruitment of leukocytes, promotion of cytokine and chemokine production, and regulation of leukocyte adhesion and migration. Acts as an alarmin or a danger associated molecular pattern (DAMP) molecule and stimulates innate immune cells via binding to pattern recognition receptors such as Toll-like receptor 4 (TLR4) and receptor for advanced glycation endproducts (AGER). Binding to TLR4 and AGER activates the MAP-kinase and NF-kappa-B signaling pathways resulting in the amplification of the proinflammatory cascade. Has antimicrobial activity towards bacteria and fungi and exerts its antimicrobial activity probably via chelation of Zn(2+) which is essential for microbial growth. Can induce cell death via autophagy and apoptosis and this occurs through the cross-talk of mitochondria and lysosomes via reactive oxygen species (ROS) and the process involves BNIP3. Can regulate neutrophil number and apoptosis by an anti-apoptotic effect; regulates cell survival via ITGAM/ITGB and TLR4 and a signaling mechanism involving MEK-ERK. Its role as an oxidant scavenger has a protective role in preventing exaggerated tissue damage by scavenging oxidants. Can act as a potent amplifier of inflammation in autoimmunity as well as in cancer development and tumor spread. Has transnitrosylase activity; in oxidatively-modified low-densitity lipoprotein (LDL(ox))-induced S-nitrosylation of GAPDH on 'Cys-247' proposed to transfer the NO moiety from NOS2/iNOS to GAPDH via its own S-nitrosylated Cys-3. The iNOS-S100A8/A9 transnitrosylase complex is proposed to also direct selective inflammatory stimulus-dependent S-nitrosylation of multiple targets such as ANXA5, EZR, MSN and VIM by recognizing a [IL]-x-C-x-x-[DE] motif. S100A9 is a calcium- and zinc-binding protein which plays a prominent role in the regulation of inflammatory processes and immune response.

Drugs by highest clinical status
Phase 3: Tasquinimod (modulator)
Phase 2: Paquinimod (inhibitor)
